positive regulation of protein localization to nucleus
Caenorhabditis elegans, Gene Ontology annotations

Any process that activates or increases the frequency, rate or extent of protein localization to nucleus.

Identifier: GO:1900182
Synonyms: activation of protein localization in nucleus; positive regulation of protein localisation to nucleus; positive regulation of protein localization in cell nucleus; positive regulation of protein localization in nucleus; up regulation of protein localisation to nucleus; up regulation of protein localization in cell nucleus
Parent terms: is a regulation of protein localization to nucleus; is a positive regulation of protein localization
Regulates: positively regulates protein localization to nucleus
Child terms with annotated genes: positive regulation of protein import into nucleus (3)
Aspect: biological process
Evidence codes: IMP mutant phenotype

Genes annotated directly (11):
- adbp-1 (Adr-2-binding protein 1): involved in, IMP PMID:18780728
- fsn-1 (F-box/SPRY domain-containing protein 1): involved in, IMP (has input daf-16; occurs in muscle cell) PMID:23665919
- lab-1 (Long arms of the bivalent protein 1): involved in, IMP (occurs in germ cell; has input gsp-2) PMID:22927794
- lin-40 (DIOX_N domain-containing protein;ELM2 domain-containing protein): acts upstream of or within, IMP (happens during mitochondrial unfolded protein response) PMID:32789178
- npl-4.1 (Nuclear protein localization protein 4 homolog 1): involved in, IMP (has input ubxn-3) PMID:26842564
- pmk-1 (Mitogen-activated protein kinase pmk-1): involved in, IMP (part of response to reactive oxygen species; has input skn-1; occurs in intestine) PMID:16166371
- prmt-1 (Protein arginine N-methyltransferase 1): involved in, IMP (has input daf-16) PMID:21531333
- sma-9 (Transcription factor sma-9): involved in, IMP (has input daf-16; happens during cellular response to heat) PMID:25407930
- ufd-1 (Ubiquitin fusion degradation protein 1 homolog): involved in, IMP (has input ubxn-3) PMID:26842564
- vhp-1 (Tyrosine-protein phosphatase vhp-1;protein-tyrosine-phosphatase): involved in, IMP (happens during WBls:0000041; occurs in epithelial cell; has input daf-16) PMID:22554143
- wrm-1 (Armadillo repeat-containing protein wrm-1): involved in, IMP (has input lit-1) PMID:25548171

Further genes annotated to more specific terms (3):
dkf-1, plc-1, ulp-4
